Relations of Homo sapiens CDK11A in curated interaction databases, through Pathway Commons

CDK11A interacts with A2M (IntAct/BioGRID) [PMID 23602568]; AHSG (IntAct/BioGRID) [PMID 32707033]; ANKRD31 (IntAct/BioGRID) [PMID 32707033]; AP3B1 (BioGRID) [PMID 26344197]; AP4M1 (BioGRID) [PMID 26496610]; APEX1 (BioGRID) [PMID 28986522, 34079125]; APOA1 (IntAct/BioGRID) [PMID 32707033]; ARK2N (IntAct/BioGRID) [PMID 23602568, 36736316]; B4GALT1 (BioGRID/HPRD) [PMID 11506180]; BCAR1 (IntAct) [PMID 28007913]; BRD7 (BioGRID) [PMID 30940648]; BTNL9 (BioGRID) [PMID 33961781]; C12orf43 (BioGRID) [PMID 26186194]; CASP1 (HPRD) [PMID 9115219]; CASP3 (HPRD) [PMID 9632733]; CASP8 (HPRD) [PMID 9632733]; CBX3 (BioGRID) [PMID 34079125]; CCNL1 (IntAct/BioGRID) [PMID 11683997, 11980906, 14623875, 18216018, 23178491, 33961781]; CCNL2 (IntAct/BioGRID) [PMID 14623875, 18216018, 28514442, 33961781]; CCT2 (IntAct/BioGRID) [PMID 28514442, 33961781]; CCT3 (IntAct/BioGRID) [PMID 28514442]; CCT4 (IntAct/BioGRID) [PMID 28514442, 33961781]; CCT6A (IntAct/BioGRID) [PMID 28514442, 33961781]; CCT6B (IntAct/BioGRID) [PMID 28514442, 33961781]; CDC37 (IntAct/BioGRID) [PMID 24189400, 25036637, 28514442, 33961781].
CDK11A interacts with CDC73 (BioGRID) [PMID 36736316]; CDK11B (BioGRID) [PMID 26186194]; CDKN2A (IntAct/BioGRID) [PMID 23602568]; CEP170 (BioGRID) [PMID 36736316]; CGAS (BioGRID) [PMID 30471916]; CHD4 (BioGRID) [PMID 36736316]; CHEK2 (IntAct) [PMID 23178491]; CIT (BioGRID) [PMID 31586073]; COIL (BioGRID) [PMID 34079125]; COMMD4 (BioGRID) [PMID 35271311]; CPLX2 (HPRD) [PMID 11980906]; CRNN (BioGRID) [PMID 26186194]; CSNK2A1 (IntAct/BioGRID) [PMID 22113938, 23602568, 25852190, 32707033, 35271311]; CSNK2A2 (IntAct/BioGRID) [PMID 23455922, 23602568, 32707033, 35271311]; CSNK2B (IntAct/BioGRID) [PMID 23602568, 32707033, 35271311]; CTR9 (BioGRID) [PMID 26344197, 36736316]; D2HGDH (BioGRID) [PMID 33961781]; DCAF7 (BioGRID) [PMID 36736316]; DDB2 (BioGRID) [PMID 26186194]; DDX21 (BioGRID) [PMID 35271311]; DDX23 (BioGRID) [PMID 34079125]; DDX41 (BioGRID) [PMID 36736316]; DHX40 (BioGRID) [PMID 34079125]; DHX8 (BioGRID) [PMID 34079125]; DPF2 (BioGRID) [PMID 26344197].
CDK11A interacts with ECT2 (BioGRID) [PMID 31586073]; EEF1AKMT3 (BioGRID) [PMID 33961781]; EID3 (BioGRID) [PMID 33961781]; EIF3B (BioGRID) [PMID 36736316]; EIF3C (BioGRID) [PMID 36736316]; EIF3CL (BioGRID) [PMID 36736316]; EIF3D (BioGRID) [PMID 36736316]; EIF3F (BioGRID) [PMID 12446680, 36736316]; EIF3H (BioGRID) [PMID 36736316]; EIF3I (BioGRID) [PMID 36736316]; EIF3L (BioGRID) [PMID 36736316]; EPS15L1 (IntAct/BioGRID) [PMID 27173435]; ESF1 (BioGRID) [PMID 36736316]; ESR1 (IntAct/BioGRID) [PMID 31527615]; FBXL9P (BioGRID) [PMID 33961781]; FBXW7 (BioGRID) [PMID 33658012]; FKBP5 (IntAct/BioGRID) [PMID 25036637, 28514442, 33961781, 35271311]; FOXK2 (BioGRID) [PMID 25609649]; GADD45A (BioGRID) [PMID 21988832, 26885618]; GADD45B (BioGRID) [PMID 26885618]; GADD45G (BioGRID) [PMID 26885618]; GATAD2A (BioGRID) [PMID 36736316]; GC (IntAct/BioGRID) [PMID 32707033]; GPATCH2 (BioGRID) [PMID 36736316]; GPATCH2L (BioGRID) [PMID 36736316].
CDK11A interacts with GPATCH8 (BioGRID) [PMID 36736316]; HEXIM2 (BioGRID) [PMID 36736316]; HIRIP3 (BioGRID) [PMID 36736316]; HSP90AA1 (IntAct/BioGRID) [PMID 19875381, 28514442, 33961781]; HSP90AA5P (IntAct/BioGRID) [PMID 28514442, 33961781]; HSP90AB1 (IntAct/BioGRID) [PMID 22939624, 28514442, 33961781]; HSP90AB3P (IntAct/BioGRID) [PMID 28514442, 33961781]; HSPB8 (BioGRID) [PMID 33961781]; HTRA4 (IntAct/BioGRID) [PMID 31470122]; ITIH2 (IntAct/BioGRID) [PMID 32707033]; IVNS1ABP (IntAct/BioGRID) [PMID 27173435]; JADE3 (BioGRID) [PMID 36736316]; JUN (IntAct) [PMID 25609649]; KAT7 (BioGRID/HPRD) [PMID 15963510, 36736316]; KDF1 (BioGRID) [PMID 32239614]; KPNA2 (IntAct/BioGRID) [PMID 23602568]; KPNB1 (IntAct/BioGRID) [PMID 23602568]; LARP7 (BioGRID) [PMID 29845934]; LEO1 (BioGRID) [PMID 26344197]; LMNA (BioGRID) [PMID 35271311]; LMNB1 (BioGRID) [PMID 35271311]; MBD3 (BioGRID) [PMID 36736316]; MCM2 (IntAct/BioGRID) [PMID 27173435]; MCM4 (IntAct/BioGRID) [PMID 27173435]; MCM6 (IntAct/BioGRID) [PMID 27173435].
CDK11A interacts with MED4 (IntAct/BioGRID) [PMID 25281560]; MTA2 (BioGRID) [PMID 36736316]; MTA3 (BioGRID) [PMID 36736316]; MYC (BioGRID) [PMID 30415952]; MYCN (BioGRID) [PMID 35013218]; NCL (BioGRID) [PMID 27049334]; NKAP (BioGRID) [PMID 36736316]; NMT2 (BioGRID) [PMID 36736316]; NOLC1 (BioGRID) [PMID 26344197, 36736316]; NOP58 (IntAct/BioGRID) [PMID 23602568]; NUCKS1 (BioGRID) [PMID 36736316]; NUPR1 (BioGRID) [PMID 32780723]; PAK1 (BioGRID/HPRD) [PMID 12624090]; PARP1 (BioGRID) [PMID 34079125]; PCGF3 (BioGRID) [PMID 36736316]; PCGF5 (BioGRID) [PMID 36736316]; PDHA1 (IntAct/BioGRID) [PMID 29128334]; PELP1 (BioGRID) [PMID 26344197]; PEX2 (BioGRID) [PMID 36736316]; PIN1 (BioGRID) [PMID 16055720]; PLEKHA4 (BioGRID) [PMID 31091453]; PNN (IntAct/BioGRID) [PMID 32707033]; POLR1E (BioGRID) [PMID 34079125]; POLR1G (BioGRID) [PMID 34079125]; PRKN (BioGRID) [PMID 35256949, 35509820].
CDK11A interacts with PRPF40A (IntAct/BioGRID) [PMID 23602568]; PSMD1 (IntAct/BioGRID) [PMID 23602568]; RAD50 (BioGRID) [PMID 36736316]; RBBP4 (BioGRID) [PMID 36736316]; RBBP7 (BioGRID) [PMID 36736316]; RBM25 (IntAct/BioGRID) [PMID 23602568]; RIGI (BioGRID) [PMID 32513696]; RNF2 (BioGRID) [PMID 36736316]; RNPS1 (IntAct/BioGRID/HPRD) [PMID 9580558, 32707033]; RPL31 (BioGRID) [PMID 34079125]; RPS24 (BioGRID) [PMID 34079125]; S100A7 (BioGRID) [PMID 33961781]; S100A7A (BioGRID) [PMID 33961781]; SAP30BP (BioGRID) [PMID 26344197, 33961781, 36736316]; SENP3 (BioGRID) [PMID 33961781]; SERPINB4 (BioGRID) [PMID 33961781]; SKIC2 (BIND/IntAct/BioGRID/HPRD) [PMID 15231747]; SKIC8 (BioGRID) [PMID 36736316]; SLX4 (BioGRID) [PMID 37071664]; SMAD3 (IntAct/BioGRID) [PMID 18729074]; SMG7 (BioGRID) [PMID 29395067]; SOX2 (IntAct/BioGRID) [PMID 23667531]; SP7 (IntAct/BioGRID) [PMID 35140242]; SPAG9 (IntAct/BioGRID) [PMID 27173435]; SPDEF (BioGRID) [PMID 26885618].
CDK11A interacts with SPRR3 (BioGRID) [PMID 26186194]; SRP9 (BioGRID) [PMID 35271311]; SRRT (IntAct/BioGRID) [PMID 32707033]; SRSF7 (IntAct/HPRD) [PMID 12501247, 23178491]; SUPT16H (BioGRID) [PMID 26344197, 36736316]; TRIM35 (BioGRID) [PMID 33961781]; TRIM67 (BioGRID) [PMID 36215168]; UFL1 (BioGRID) [PMID 32807901]; UHRF2 (BioGRID) [PMID 27114453]; USP15 (IntAct/BioGRID) [PMID 27173435]; WDR47 (BioGRID) [PMID 26186194]; WDR6 (IntAct/BioGRID) [PMID 32707033]; XRCC6 (BioGRID) [PMID 30585729]; YAF2 (BioGRID) [PMID 36736316]; YWHAE (IntAct/BioGRID) [PMID 31980649]; ZC3H18 (IntAct/BioGRID) [PMID 32707033]; ZC3H4 (BioGRID) [PMID 36736316]; ZFP14 (IntAct/BioGRID) [PMID 23602568]; ZG16B (BioGRID) [PMID 26186194]; ZNF267 (IntAct/BioGRID) [PMID 23602568]; ZNF330 (BioGRID) [PMID 34079125]; ZNF33A (IntAct/BioGRID) [PMID 23602568]; ZNF460 (IntAct/BioGRID) [PMID 23602568]; ZNF510 (IntAct/BioGRID) [PMID 23602568]; ZNF875 (IntAct/BioGRID) [PMID 23602568].
CDK11A interacts with ZRANB1 (BioGRID) [PMID 35944360].
CDK11A is in a complex with CCNL1 (IntAct) [PMID 14681455]; CCNL2 (IntAct) [PMID 14681455].